GO term: specification of animal organ identity
Species: Rattus norvegicus
Database: Gene Ontology annotations
Description: The regionalization process in which the identity of an animal organ primordium is specified. Identity is considered to be the aggregate of characteristics by which a structure is recognized.
Identifier: GO:0010092
Parent terms: is a regionalization; part of animal organ formation
Child terms with annotated genes: heart field specification (12); mammary gland specification (3); kidney field specification (2)
Aspect: biological process
Evidence codes: ISO sequence orthology

Genes annotated directly (1):
- Tbr1 (T-box brain transcription factor 1): acts upstream of or within, ISO

Further genes annotated to more specific terms (17):
Axin2 Isl1 Rbpj Pax3 Mesp1 Wnt5a Fgf10 Bmp4 Wnt11 Pax8 Smarcd3 Ext1 Gli3 Mef2c Foxh1 Pax2 Lrp2
